# PLPP6

Organism: Homo sapiens
Source: miEAA, miRTarBase mature

microRNAs (4):
hsa-miR-198 hsa-miR-455-3p hsa-miR-526b-5p hsa-miR-5584-3p
